# cardiac right atrium morphogenesis

Organism: Homo sapiens
Source: Gene Ontology annotations
Aspect: biological process
Evidence codes: IEA electronic annotation; ISS sequence or structural similarity

The process in which the right cardiac atrium is generated and organized.

Genes annotated directly (2):
- NOTCH1 (notch receptor 1): involved in, ISS; IEA
- SHOX2 (SHOX homeobox 2): involved in, ISS; IEA

Identifier: GO:0003213
Parent terms: is a cardiac atrium morphogenesis
